MXD4 (MAX dimerization protein 4)
Homo sapiens, ChIP-Atlas target genes

Method: ChIP-seq peaks within 1 kb of the transcription start site, averaged over public experiments; at most 1,000 genes are listed

Genes ranked by mean peak score (1000):
NPAS4, IQSEC3, XKR7, UBA52, HTR5A, MTRNR2L2, G6PC3, RAB37, QTRT1, CPLX2, RRP12, SCFD2, IPO4, TRMT6, MCM8, AP3D1, CELSR3, UTP25, DHX37, NME1-NME2, NME1, CRNKL1, CFAP61, USP2, BARHL1,
TSPAN4, POLR2L, EXOSC5, BCKDHA, MTRNR2L8, L1CAM, RNF166, CTU2, MTHFD1L, TMEM186, PMM2, PUS1, GLRA1, CHGB, CCDC86, GSTA4, METTL3, TIAL1, URB1, NOL6, MAPK8IP2, VARS1, METTL1, EEF1AKMT3, KICS2,
MDN1, UTP20, RRS1, TNFRSF21, ATIC, SUPV3L1, RANBP3, PMS2, AIMP2, THADA, NTSR2, EPHA10, SGTA, PGBD5, LONP1, CATSPERD, IFT38, RBM19, OSGEP, APEX1, KIF20A, BRD8, RUNDC3B, PRKAR1B, MMP24,
SEC14L1, RNASEH1, DUS3L, NDUFAF5, ESF1, NOL10, MTFR2, NOP16, HIGD2A, KNOP1, PAK1IP1, C6orf52, URB2, TAF5L, RRP9, PARP3, NLE1, WDR4, PFAS, FARSB, B3GAT3, SLX1B, SLX1A, BOLA2B, BOLA2,
UCKL1, MARS2, NOL7, LTV1, SCRT1, EPOP, BOLA2-SMG1P6, SHC1, HPCA, CKS1B, UTP4, DERPC, CHTF8, TCOF1, FAF1, EBNA1BP2, DDX42, CFAP57, CCDC47, XRN2, P4HB, IRF9, IARS1, SYS1, PNO1,
IPO13, DPH1, AEN, SUGP2, ARMC6, SP4, CEP55, SLC39A3, HSPH1, SNAP25, MYBBP1A, LHFPL5, NOP9, DHRS1, PUM3, UTP15, ANKRA2, HSPA9, RCL1, ZBTB9, SETD6, ANGEL1, TERT, ADCK5, MAK16,
NOCT, ZNF529, FBXW8, RPF2, RABL2B, CKMT1B, MRPL3, TXNDC5, CYB5R4, PBRM1, GNL3, VGF, PRCP, DDIAS, CKMT1A, RUMY3, NUP35, IMP4, VMA22, KLHL18, KIF9, PPP1R13L, POLR1G, SPRYD4, YARS1,
VMP1, S100PBP, PTRH2, PINX1, BIRC5, PCOTH, MIPEP, RABGGTA, NPM1, PHB1, RRP15, ZBTB49, SRGAP2B, LYAR, LAP3, RUMY4, AURKB, CD320, PC, TRMT61A, INSM2, STMN3, SCRT2, BRCA1, GAR1,
DHX33, CDC20, SMTN, CHRNB2, WDR74, MAN1B1, PLK1, DDX19A, TTC27, TRIM37, TOP1, TRMT61B, SLC12A9, USP36, PSMD9, HPD, NOC4L, DDX51, TIMM10, DTD2, DIAPH1, GTF2H3, EIF2B1, EIF2B3, MRM1,
CNPY3, TMEM181, MAN2C1, CFAP263, DHDDS, KATNA1, INPP5K, NUCLEOLIN, DZIP3, CIP2A, GDAP1L1, FASTKD4, LDHA, UBFD1, MRPL27, EME1, EARS2, CCNB1, SVOP, NIFK, PTPRS, ADAT1, KDM3A, PPID, LIG3,
CFDP1, NOP14, GRK4, SRFBP1, HBQ1, NRSN1, POLR3E, KCNK12, POLR1B, MON1A, DPH2, SRRM3, NPPB, PPRC1, RRP8, NUFIP1, ILK, GPALPP1, WDR46, PFDN6, PPAN-P2RY11, PPAN, ZNF382, CDK5RAP1, TMA16,
PNPT1, GFM1, TFB2M, CNST, SLC7A6OS, PRMT7, BAIAP2, STAT1, RBM28, ZMPSTE24, MTHFD1, NEURL2, DUSP28, CTSA, ANKMY1, SOX12, NFX1, NAT10, SCFD1, MED11, SEZ6, LRRC59, PDE4C, HES3, SMYD5,
ODC1, NOC3L, WDR43, TBC1D16, EEF1E1, CCDC40, CLUH, CCDC28A, RAB4A, PSME3, RPS6KA5, DGLUCY, ZNHIT6, WASHC2C, BICDL1, PDSS1, ZNRF2, MAP3K14, BLM, AP3M2, POLR1F, GPATCH4, PES1, CDIP1, WDR12,
OGDHL, CARF, NRL, ABCF1, NTAN1, KDM2A, PCNA, DUS2, DDX28, PCCA, MRTO4, EMC1, CHRM4, GOLIM4, PGP, HDAC2, MATR3, KPNA2, HM13, ULK4, HEATR5A, RRP1, HEATR1, TRMT1, PDE4A,
CMSS1, SRGAP2C, MRPL15, RUMY2, RPIA, RNMT, MIMS1, DIMT1, ANAPC10, ABCE1, MFSD1, ZNF202, EEF1AKMT4-ECE2, EEF1AKMT4, ALG3, AP3B2, MAGOHB, SRGAP2, MAD2L1, RUMY1, TMEM18, NHP2, LEMD3, NOL8, HEMK2,
CENPP, CNDP2, ZNF593, RMND5A, KLHDC4, C1orf232, AAR2, MVK, PGRMC2, SRPRB, DCAF11, ARHGAP11A-SCG5, ARHGAP11A, ANK1, TK1, TIMM44, TCFL5, TSN, ZNF549, KIF23, TAF3, DDX18, PLEKHM3, NRAS, FAM222A,
SHQ1, ATP5MC1, TBCB, POLR2I, AARS2, RAD50, TFRC, NSUN5, CRCP, XPO4, RPP40, PRMT1, SLC17A9, PET117, KAT14, GPD1, CCDC92B, PTDSS1, MTERF3, MAX, TRIAP1, GTF3C4, DDX31, USP32, TWNK,
MRPL43, KLF16, ERI1, CCDC150, LARS2, SLC39A11, RRN3, RIOK1, LAMP1, CENPF, CAGE1, RSL1D1, CKAP2L, GCFC2, SLC25A13, ATP6V1B2, QTGAL, TIGD5, G2E3, EEF1D, BUB1B, NET1, PRKAR1A, PARG, MZT1,
ZNG1E, ZNG1C, BORA, NUS1, MRM3, GLOD4, CDK4, KCNH6, SST, PWP1, RPUSD4, SIRAL1, WDR36, USPL1, UBIAD1, HMGB1, EIF3B, RPUSD2, PIK3R3, DDX1, USP14, SNRPD1, VTA1, SLC35H1, NMBR,
GRWD1, NUP54, GTF3C3, DIABLO, NOMO2, DNAJC6, EFTUD2, DNAAF19, WDR90, CREBRF, ZFPM1, FITM2, DPH5, SNF8, ROMO1, NFS1, CSTF1, AURKA, HYKK, EIF3CL, EIF3C, NOP2, EXO1, RNF130, KANSL3,
IFT172, UBE2G2, SLC25A10, GOT2, WDR53, FBXO45, ATR, RFC3, SACK1D, ARID4A, SLBP, AKR1A1, POLR3D, PDE1C, EPB41L4B, PWP2, LOC102724159, WFDC3, DNTTIP1, C1QBP, ADCK1, THUMPD3, RRP1B, HSF2BP, ZNF3,
MRPS23, CENPA, GCDH, ACOX3, XPO5, POLH, TMEM248, SHCBP1, TTC7A, MCFD2, GRM1, GMCL1, IFT56, PSMF1, POLR2J3, SLC38A12, NAT9, EIF4H, PDE12, GEMIN7, PPIH, PEX3, ADAT2, TRMT2A, SCAMP5,
RWDD1, RANBP1, ZNF84, RAD9A, PPA1, GTF3A, AATF, ZNF26, IKZF3, COQ9, CIAPIN1, TUBA1B, DDX21, ZNF473, VRK3, TBL1X, ZFP91, OSER1, CERS6, WDR81, VPS33A, UCHL3, COMMD6, WDR26, TEDC2,
SRM, SDAD1, TRIP13, LDAH, COPS7B, CLCN7, BRD9, AGFG2, SCGN, RPL27, GMDS, G3BP1, ALG1, SLC38A7, NOB1, GGH, TM9SF1, MLLT1, EEF2K, COG7, TTLL11, CEP135, MAT2A, TBCEL-TECTA, TBCEL,
UBE2Q1, SLC25A51, PMVK, MIA2, ZNF460, SNAPC5, HRH3, USO1, PDPR, MSTO1, FPGS, LOC112694756, ACAD9, WASHC2A, UFSP2, RIOX2, TFIP11, PINK1, GNL2, ZNG1A, RBM45, ABCA3, MPV17, ATRN, SLC20A1,
QTRT2, PTPRN, PRPF6, CCDC191, SNRPC, NT5DC3, COX10, THOC5, SLC19A1, COPS6, NOP58, NAA20, INKA2, EVI5, DDX20, RXYLT1, HIF1A, TSR1, SPEF1, SGSM2, DNAJC10, NARF, MECR, TBCD, MARCHF4,
KDM1A, GNAT2, AMPD2, TPH2, SYT5, SKA3, PRADC1, MRPL57, CCT7, KIF15, KIAA1143, CHCHD6, TRMT44, SPOP, CDC6, JUP, SRP19, GAS2L3, DYNLL1, PTP4A2, MFF, FOXJ3, ZNG1F, ANKRD36C, SAYSD1,
PPAT, PIGW, PAICS, NOMO3, MYO19, CCDC107, MMUT, CENPQ, UBE2V2, LSG1, DHCR7, TSEN54, SYP, CASKIN2, HPS5, GTF2H1, ANAPC7, DPAGT1, UTP11, SURF6, RFC1, NUP42, SCAND1, NPRL2, CYB561D2,
SNRPE, YIPF3, TTC21B, POLR1C, CCNL1, ANKRD36, STAU1, SF3A3, ISG20, DDX27, ZNF142, BCS1L, ZFYVE27, HERPUD1, TMEM230, PGBD4, PALB2, EMC7, EAPP, DCTN5, BMAL1, ABCB10, UGGT1, MRPL40, HIRA,
AUNIP, ZNF771, THNSL1, MXD3, RANBP2, FAM3C, CCT2, TRUB2, COQ4, NSFL1C, WTAP, TOMM34, SOD2, CCDC137, UBR5, TOR1A, ALKBH2, TXNL4A, STK25, RBFA, MOB4, ANKEF1, NOLC1, FANCD2, ZNG1B,
RPL10A, SLC30A5, PPT2, PHF3, C6orf89, RSPH3, MICAL2, GNG4, CEP43, TTLL4, RABGEF1, OPA1, GTF2H2C_2, ZNF292, SLC25A26, NIP7, COMMD9, COG8, CMTR2, SLC60A2, PSMG4, SYNJ1, PRRT1, NDUFAB1, PDIA5,
NUF2, HDAC4, FOSL2, EEF2KMT, MTHFD2, GID8, DIDO1, TMEM208, PNPO, NUDT1, MRM2, FBXL9P, DCXR, SPNS1, KCTD5, CUL9, XKR9, VAC14, SLC25A32, LIN54, LACTB2, DCAF13, TIMM9, SKA2, RNH1,
PRR11, KIAA0586, VPS35, NOM1, NARS2, UNC80, STYXL1, SEC24A, PHKG2, NUP93, NTMT1, MPC1, DRG2, ANAPC1, SEZ6L2, NFKBIA, ASPHD1, WDR27, C6orf120, TACO1, NAGK, GTF2H2, EXOSC6, AHCY, MCOLN1,
ATAD3B, MPND, ENTPD6, TBC1D13, NHLRC1, LRP2BP, ANKRD37, STK4, NCOA3, MKS1, FAM177A1, PRMT5, NOL11, LRPPRC, DISP2, TM4SF5, KLF11, HCFC2, GLT8D2, AKAP11, TINF2, RPS15, NUP153, HMGA1, PRR3,
GNL1, PSMD3, MCCC1, ICAM1, EXOC2, STX16, IDH3B, CEP295, BRMS1L, SSNA1, NDUFAF4, KLHL32, APRT, ANAPC2, VPS52, RPS18, NUBP1, NBPF1, TBL3, TNPO2, PAFAH1B2, ADISSP, ZNF23, SLC39A6, POLE4,
POC1A, NSG2, LSM2, DNAJC9, PACRGL, AP3S2, PLK3, SIRT1, NOMO1, DHODH, CRH, RTF2, PPM1H, NDUFAF1, MARCHF8, LLPH, ATP6V0D1, NR1D2, NKIRAS1, GGA2, CTNNBL1, TCF20, ORM1, ITPR1, CCDC124,
MRPS17, KAT5, EIF4A1, COMMD1, TRIP4, SRP54, NUDCD1, LOC110384692, CCDC83, C4B_2, C4B, C4A, ANAPC11, ALYREF, ZNF621, REX1BD, PTCD1, CPSF4, ZC3H10, DNAJC2, DFFA, RPGRIP1L, FTO, YPEL5, ERCC6,
ZNF165, ZGPAT, GZF1, ARFRP1, MXD1, E2F1, ABT1, STOML1, NABP1, MRPL38, PDCD11, ATP5MK, PYCR3, PLD6, H4C12, ZCCHC7, SLC12A5, MTIF2, CCDC88A, TOMM5, FERMT1, CNOT1, USP4, TTPAL, STAT3,
GORASP2, CSE1L, TMEM184A, CWC25, TSPAN10, RPS7, NPLOC4, CEBPZ, ARL6IP1, ZFP1, DCLRE1B, AP4B1, TMEM177, RMND1, MCM3, DCP1A, DCPH1, WASHC4, STX18, SECISBP2, UBE2M, THOC3, PAQR7, GARS1, SNRPB,
NDUFA10, KHDRBS1, EIF4A3, VPS16, UTP23, TMEM147, SLC30A6, RABL2A, PDIA4, PCED1A, SPAG4, PDCD2L, HSPE1-MOB4, HSPE1, HSPD1, DSN1, YBX3, TMEM33, PRDX1, POLE3, C9orf43, TMEM101, RIDA, POP1, ORM2
